# developmental and epileptic encephalopathy 14

Organism: Rattus norvegicus
Source: Alliance of Genome Resources disease annotations
Evidence codes: IEA electronic annotation

A developmental and epileptic encephalopathy characterized by refractory focal seizures developing by 6 months of age and arrest of psychomotor development that has material basis in heterozygous mutation in the KCNT1 gene on chromosome 9q34.

Associated genes (1):
- Kcnt1 (potassium sodium-activated channel subfamily T member 1): implicated via orthology, IEA based on KCNT1 (Hsa), Kcnt1 (Mmu)

Identifier: DOID:0080439
Synonyms: DEE14; early infantile epileptic encephalopathy 14; EIEE14; malignant migrating partial seizures of infancy; MMPSI
Parent terms: is a early infantile epileptic encephalopathy; is a autosomal dominant disease; is a developmental and epileptic encephalopathy
